SLBP (stem-loop histone mRNA binding protein)
Homo sapiens, TransmiR v3, ChIP-seq

Level 1: binding at a predicted promoter (1):
- hsa-mir-12136
